# juvenile spinal muscular atrophy

Organism: Homo sapiens
Source: Harmonizome dataset DISEASES Text-mining Gene-Disease Association Evidence Scores
Set type: disease
Association: gene-disease associations from automated text-mining of biomedical literature
Measurement: association by text-mining

OMIM mapping confirmed by DO. [SN]. (Human Disease Ontology, DOID_12376)

Genes (21):
- SMN2 (survival of motor neuron 2, centromeric)
- SMN1 (survival of motor neuron 1, telomeric)
- NAIP (NLR family apoptosis inhibitory protein)
- HEXA (hexosaminidase subunit alpha)
- TGFB1 (transforming growth factor beta 1)
- GJA5 (gap junction protein alpha 5)
- ROM1 (retinal outer segment membrane protein 1)
- CKMT1A (creatine kinase, mitochondrial 1A)
- CKMT2 (creatine kinase, mitochondrial 2)
- CKMT1B (creatine kinase, mitochondrial 1B)
- GPR162 (G protein-coupled receptor 162)
- CKB (creatine kinase B)
- CA3 (carbonic anhydrase 3)
- SGCD (sarcoglycan delta)
- CKM (creatine kinase, M-type)
- SGCA (sarcoglycan alpha)
- HEXB (hexosaminidase subunit beta)
- FOXP2 (forkhead box P2)
- GRB2 (growth factor receptor bound protein 2)
- SCN5A (sodium voltage-gated channel alpha subunit 5)
- PMP22 (peripheral myelin protein 22)
